# TOR complex

Organism: Schizosaccharomyces pombe
Source: Gene Ontology annotations
Aspect: cellular component
Evidence codes: IBA biological aspect of ancestor

A protein complex that contains at least TOR (target of rapamycin) in complex with other signaling components. Mediates the phosphorylation and activation of downstream signaling components including PKB (AKT) or S6K.

Genes annotated directly (2):
- tor1 (TORC2 serine/threonine protein kinase Tor1): part of, IBA
- tor2 (TORC1 serine/threonine protein kinase Tor2): part of, IBA

Further genes annotated to more specific terms (8):
bit2, bit61, mip1, sin1, ste20, tco89, toc1, wat1

Identifier: GO:0038201
Synonyms: target of rapamycin complex; TOR signaling complex
Parent terms: is a intracellular protein-containing complex
Child terms with annotated genes: TORC1 complex (5); TORC2 complex (6)
